Organism: Xenopus tropicalis
Source: Alliance of Genome Resources disease annotations
Evidence codes: IEA electronic annotation

Associated genes (1):
- kcnj13 (potassium inwardly rectifying channel subfamily J member 13): implicated via orthology, IEA based on KCNJ13 (Hsa)

Disease: Leber congenital amaurosis 16
A Leber congenital amaurosis that has material basis in mutation in the KCNJ13 gene on chromosome 2q37.
Identifier: DOID:0110118
Synonyms: LCA16
Parent terms: is a autosomal recessive disease; is a Leber congenital amaurosis
